Set: MP_SMALL_NASAL_SEPTUM
Species: Mus musculus
Database: MSigDB 2026.2.Mm, Mammalian Phenotype Ontology
Description: reduced size of the dividing wall that runs down the midline of the nose, separating the nasal cavity into the two nostrils
Exact source: MP:0030197

Members (10):
Arl6, Cdon, Chuk, Csgalnact1, Dlx5, Gli3, Pak1ip1, Pdgfc, Prtg, Wdr11
